# nucleobase transport

Organism: Homo sapiens
Source: Harmonizome dataset GO Biological Process Annotations
Set type: biological process
Association: gene-biological process associations from curated gene annotations
Measurement: association by literature curation

The directed movement of a nucleobase, any nitrogenous base that is a constituent of a nucleoside, nucleotide, or nucleic acid, into, out of or within a cell, or between cells, by means of some agent such as a transporter or pore. (Gene Ontology, GO_0015851)

Genes (7):
- AQP9 (aquaporin 9)
- SLC23A1 (solute carrier family 23 member 1)
- SLC23A2 (solute carrier family 23 member 2)
- SLC25A4 (solute carrier family 25 member 4)
- SLC25A5 (solute carrier family 25 member 5)
- SLC28A3 (solute carrier family 28 member 3)
- VDAC3 (voltage dependent anion channel 3)

Link: http://amigo.geneontology.org/amigo/term/GO:0015851
